# METTL12

Organism: Homo sapiens
Source: miEAA, NPInter mature

microRNAs (22):
- hsa-miR-1197
- hsa-miR-1207-3p
- hsa-miR-1224-3p
- hsa-miR-1231
- hsa-miR-1286
- hsa-miR-129-5p
- hsa-miR-22-3p
- hsa-miR-3185
- hsa-miR-373-3p
- hsa-miR-378a-3p
- hsa-miR-378b
- hsa-miR-378c
- hsa-miR-422a
- hsa-miR-4314
- hsa-miR-4320
- hsa-miR-449b-3p
- hsa-miR-486-3p
- hsa-miR-512-3p
- hsa-miR-526b-3p
- hsa-miR-619-3p
- hsa-miR-668-3p
- hsa-miR-671-3p
